# polyol transmembrane transport

Organism: Rattus norvegicus
Source: Gene Ontology annotations
Aspect: biological process
Evidence codes: IDA direct assay; ISO sequence orthology

The directed movement of polyols, any polyhydric alcohol, across a membrane.

Genes annotated directly (3):
- Aqp3 (aquaporin 3 (Gill blood group)): involved in, IDA PMID:9733774
- Aqp9 (aquaporin 9): involved in, IDA PMID:9733774
- Slc5a3 (solute carrier family 5 member 3): involved in, ISO

Further genes annotated to more specific terms (7):
- Aqp1 (aquaporin 1)
- Slc26a6 (solute carrier family 26 member 6)
- Tmem245 (transmembrane protein 245)
- Aqp7 (aquaporin 7)
- Aqp11 (aquaporin 11)
- Aqp10 (aquaporin 10)
- Aqp2 (aquaporin 2)

Identifier: GO:0015791
Parent terms: is a organic hydroxy compound transport; is a transmembrane transport
Child terms with annotated genes: glycerol transmembrane transport (7); mannitol transmembrane transport (1); autoinducer AI-2 transmembrane transport (1)
